KLF11 (KLF transcription factor 11)
Homo sapiens, ChEA3 tissue library, urinary

Content: genes co-expressed with the factor in samples of this tissue

Co-expressed genes (300):
ITGB1BP1 TAF1B C1GALT1P1 IAH1 ADAM17 MYCN BEST3 EXTL2P1 CTD-3145H4.1 RAB3IP CPSF6 GRHL1 RP11-521D12.4 YWHAQ FRS2 RP1-223H12.5 DDAH1 PTGER3 RP11-611O2.3 PTH2R ATP1B1 PREPL KCNJ10 RP11-313I2.13 JADE1
CTSO AC012362.3 STK32B YEATS4 WDSUB1 PRUNE1 LAPTM4A NUAK2 PHYHIPL KNG1 ENAM EFHD1 NPY1R PGRMC2 IRF2BP2 PRKAA2 AC132008.1 ARNT SEPSECS EPCAM AMIGO1 ARHGAP24 ZMYND12 B3GNT2 CLDN16
SGCB AGTR1 ST6GAL1 MGAT4A PDE1A EGF TRAM1L1 MTND5P31 TFCP2L1 ATP1A1 PPARGC1A TMEM207 SUCNR1 MOB1B CPM CDKL2 SLC60A1 NAP1L5 PLCL1 UBE2D3P3 ESRRG PEX11B TMEM150C CEP170P1 MYRFL
SEC62 KCNJ1 AIF1L MCL1 KCNJ16 PRELID2P1 AFF1 ADPRH NR3C2 GIPC2 TAPT1 RP11-363I22.3 CASR SYPL2 MST1L RPS26P45 RP11-50D9.1 ANK2 MRAS KLF10 DNAJC19 AK4 AC093084.1 RRAGD RP4-798A17.5
ACADM HOXD8 FCF1P2 AFTPH MUC15 SGK2 CLDN10 DEMA1 IVNS1ABP UPP2 AC019185.2 CFI PCYOX1 RTN4 ACSL1 RP11-111H13.1 EEF1A1P9 MTATP8P2 MITF BABAM2 GCA CATSPERT NPM1P25 FAM168B CPSF3
DIRAS3 AC098614.2 NDUFS1 LRIT3 LEPROT PKP4 LRRC66 AC009237.2 TGOLN2 FTOP1 MTARC2 RBM47 NOSTRIN SNHG28 AHCYL1 RP1-177A13.1 PROM1 KCNIP4 AC025263.3 C1orf162 ECRG4 LURAP1 ZC3H11B CPVL COBLL1
AC024937.6 CD1C CCDC39 ZNF697 ABHD10 VAV3 ABCG8 GRAMD1C MTFR1L A4GNT FOXE3 SELENOP SCTR NMNAT3 SLCO4C1 MT-ND2 INSIG2 CYFIP2 SULT1C2 RP11-329A14.1 RBP7 GBA3 TSC22D1 GPAT3 PPP2R3A
CAMK2N1 UGT8 GMNC SLC30A9 MTATP6P1 CYSTM1 AC019185.3 DPPA2P1 C1orf56 MPC1 FAM107A BSND NPM1P33 RASD1 TMEM72 ESRRB ODAD2P1 ALDH9A1 ZNF385B AC009948.7 TMEM37 CYP4V2 PLEKHB2 RP11-476C8.2 RP11-562I5.1
SLC16A12 FMO4 HADHB KLKB1 EMCN HERPUD1 PTGES3P2 ARLN SLC38A11 RP11-561O4.1 PDCL3P4 HGD AC006994.3 PFKFB2 RP11-876N24.1 F11 CD1E COL4A3 TCTA CDKN2AIP EIF2S2P2 RP5-966M1.7 LRRC19 SELP YPEL5
RPL7AP15 PARM1 SLC3A1 ANAPC13 CRYGS FCER1A ALMS1P1 USP2 SLC41A1 TRIM60P17 RCHY1 REEP5 DNALI1 PECR RP11-141C7.3 RP11-420J11.1 HLF NELL1 ITM2B HNRNPA1P61 SLC16A4 OR2AD1P RP11-397E7.4 TAFA1 SEMA6D
ENPEP LEKR1 AGGF1P3 GNG7 SLC22A2 RP11-20I20.1 RP11-551G24.2 LRP2 PJVK TIGD4 OSCP1 LZTFL1 IRX2 PKD2 ATP6V1A CREBL2 CDH16 SETP14 MTMR10 CETN4P HPCAL1 BBS12 CCN1 LRRC8D PPP2CB
CFAP57 TYRP1 EHHADH ABCA11P HRG CTBS LAMTOR3 RP11-384B12.3 CYS1 RABL3 KBTBD11 CX3CL1 RP11-100N21.1 SUMO1P2 RP11-611O2.6 TNFSF13 PEBP1 RP11-293B20.2 RP11-674I16.2 RP11-341N2.5 CIMIP2C PIK3CB CISH BTG2 SHROOM3
